# selective autophagy (GO:0061912)

Organism: Caenorhabditis elegans
Source: WormEnrichr library GO Biological Process 2018
Set type: genes annotated to a Gene Ontology biological process

Genes (12):
sqst-2 epg-9 atg-16.1 sqst-5 gldi-4 epg-7 epg-8 sqst-3 sqst-1 atg-13 sqst-4 atg-16.2
